GATA1 22025678 CHIPSEQ K562 HUMAN
Homo sapiens, ChEA3, literature ChIP-seq library

Content: genes bound by the factor in one published ChIP-seq study

Putative targets (35):
ABCB10, ABCB5, ADAM21P1, ATG14, ATXN1, BMP2K, CD36, CDH1, CNNM1, CREB3L3, EEF1AKMT2, EMX2OS, FAM117A, HSPB3, INMT, IVNS1ABP, KAT6A, MBNL2, MIR1913, MRM1, MTR, MYNN, NBAS, NPRL3, PIK3AP1,
PRMT3, RCL1, RPL19P12, RPL22L1, RSAD2, SDK2, SLC43A3, SLC44A2, SPTAN1, ZSCAN31
